Organism: Homo sapiens
Source: Enrichr library DisGeNET
Set type: genes associated with a disease
Resource: https://www.disgenet.org

Genes (258):
SGCG, RETREG1, TUBB2B, NDUFA11, MECP2, FKTN, AR, NUBPL, PYCR2, PHGDH, PABPN1, UBQLN2, DNAH8, PRKACA, NDUFS1, SCN9A, SPRTN, PLEC, DNM1L, CNNM1, IL10, PDE11A, HSPB3, SLC25A19, CENPX,
PLP1, AARS1, NDUFAF2, PSMB8, POMT1, NIPA1, COL2A1, SLC7A7, NELFE, PPARGC1A, MT-ATP8, ATP2B3, LMOD3, PON2, C9orf72, CHMP2B, NDUFS3, TPM2, VCP, VAPB, VMA22, CAPN3, AMPD2, AICDA, COL4A1,
MYBPC1, PHYH, CFAP410, NDUFS4, BICD2, COL6A2, DAO, MT-TL1, MYH2, FHL1, TBP, FOXRED1, B4GAT1, PIP5K1C, SLC9A6, NDUFAF5, USP8, CHCHD10, FIG4, INPP5K, ALDH18A1, TTC19, TARDBP, DYSF, CRPPA,
RXYLT1, NEK1, GYG1, LIMS2, PNPT1, NDUFV2, PDE8B, UTRN, COLEC12, SMCHD1, SOD1, RIMS2, NDUFA1, POLG, SLC52A3, POMK, FKBP14, POMT2, TIMMDC1, MYH14, DCTN1, CPT1C, UCP1, TK2, VLDLR,
DENR, MME, MATR3, VMA21, TPI1, CTF1, FAM111B, ERBB4, MTM1, ATP8A2, FRG1, CA8, PEX7, VPS13A, WNK1, NDUFAF4, NDUFAF1, TREM2, NDUFS2, DUX4, MCCC2, INSR, WRN, PIK3R2, SLC33A1,
SELENON, COL6A3, CD59, HGF, BMP1, PIEZO2, B4GALT7, HINT1, SLC52A2, TBCD, BHLHE40, LAMA2, PFKM, NDUFS6, NEU1, ADK, GNAS, NOTCH3, FUS, DARS2, DGUOK, SUCLA2, AFG3L2, OPTN, ANG,
CTNS, PON1, ARIH2, ERBB3, PPID, SIL1, TRPV2, ITGA7, MYOT, PHKA1, GFPT1, MTRFR, KIF1A, PRKAR1A, HEXIM1, MSTN, UNC13A, FLNA, GAA, KY, RRM2B, ERLIN2, DMD, CLP1, TNXB,
FKRP, HNRNPA2B1, TMEM126B, WDR81, CCNF, ATP2A1, NDUFAF3, SLC16A2, CHRNB1, HSPG2, SLC12A6, CISD2, SFXN4, DAPK2, PNKP, PFN1, PON3, NARS2, BMP2, MDH2, LTBP4, NALCN, DHTKD1, CRMP1, TAF15,
PPIF, ATXN2, GBE1, PRPH, NDUFV1, SPTLC1, PSAT1, ADSL, FLVCR1, OPA1, AIP, PINK1, NEFH, FBXL4, PRX, TGFB1, GPR180, B3GALNT2, HNRNPA1, EPHA4, NDUFB3, POMGNT1, ACTA1, ATM, CPT1A,
LMNA, B3GALT6, GLB1, AIFM1, ITGAM, SURF1, MYMK, SGCB, ATP2A2, RBM28, CHRNE, CCT3, EXOSC3, TBK1, DMPK, NDUFB9, POMGNT2, SUCLG1, COL6A1, RYR1, GLE1, SEPTIN9, RNASEH1, DHH, ENTPD1,
LARGE1, STAC3, NDE1, OGDH, SQSTM1, HEXB, REEP1, DAG1

Gene set: Muscle degeneration
